Gene set: mmu-miR-669n
Species: Mus musculus
Database: Enrichr library miRTarBase 2017
Set type: experimentally supported targets of a microRNA
Resource: http://mirtarbase.mbc.nctu.edu.tw/

Genes (60):
Fyn, Tmem47, Txndc9, Frk, Hs3st3b1, Haus2, Faf2, Rnf6, Tmem278, Zfhx3, Prkab2, Gla, Ly6g6c, Mlec, Creg2, Nab1, Cdc14b, Uncx, Yipf5, Nus1, Ppp4r2, Ssr1, Ints6, Mapkbp1, Nrxn1,
Gria3, Gcm1, Barhl2, Bean1, Slco2a1, Tmem242, Slc25a21, Cdk13, Atxn1, Npr3, Pakap, Mctp2, Fam227a, Fbxl14, Man2a2, Acadm, Usp2, Gpr35, Zfp92, Senp6, Hecw1, Zscan29, Gpr146, Ackr4, Tmem151b,
Ocrl, Atxn3, Asap3, Prkd3, Rnf11, Rspry1, Fbxl18, Gcnt4, Pgm5, Edaradd
